# appendiceal

Organism: Homo sapiens
Source: Harmonizome dataset GeneRIF Biological Term Annotations
Set type: biological term
Association: gene-biological term associations from literature-supported statements describing functions of genes
Measurement: association by literature curation

Genes (11):
SMAD4, REG4, CEACAM5, NFKB1, EDN1, MUC16, TP53, GNAS, CTNNB1, MMP9, SERPINE1
